Influenza A virus (A/Gf/HK/38/2002(H5N1)): curated Gene Ontology annotations
Source: UniProt-GOA
Evidence codes: ISS sequence or structural similarity

host cell cytoplasm (cellular component, GO:0030430)
- PB1 (RNA-directed RNA polymerase catalytic subunit): located in, ISS
- PA (Protein PA-X): located in, ISS

host cell mitochondrion (cellular component, GO:0033650)
- PB2 (Polymerase basic protein 2): located in, ISS

host cell nucleus (cellular component, GO:0042025)
- PB1: located in, ISS
- PB2: located in, ISS
- PA: located in, ISS
